Organism: Mus musculus
Source: miEAA, TransmiR Transcription factors precursor

microRNAs (2):
mmu-mir-101c, mmu-mir-6236

microRNA set: Hnrnpu
